# PSMG1

Organism: Homo sapiens
Source: miEAA, NPInter precursor

microRNAs (2):
- hsa-mir-122
- hsa-mir-194-2
